Organism: Homo sapiens
Source: miEAA, GO Annotations indirect mature

microRNAs (677):
hsa-let-7a-2-3p, hsa-let-7a-5p, hsa-let-7b-5p, hsa-let-7c-3p, hsa-let-7c-5p, hsa-let-7d-5p, hsa-let-7e-5p, hsa-let-7f-2-3p, hsa-let-7f-5p, hsa-let-7g-3p, hsa-let-7g-5p, hsa-let-7i-5p, hsa-miR-1-3p, hsa-miR-1-5p, hsa-miR-100-3p, hsa-miR-100-5p, hsa-miR-101-3p, hsa-miR-101-5p, hsa-miR-103a-2-5p, hsa-miR-103a-3p, hsa-miR-106a-5p, hsa-miR-106b-5p, hsa-miR-107, hsa-miR-10a-5p, hsa-miR-10b-5p,
hsa-miR-1180-3p, hsa-miR-1185-1-3p, hsa-miR-1185-2-3p, hsa-miR-1197, hsa-miR-1200, hsa-miR-1207-5p, hsa-miR-122b-3p, hsa-miR-1237-3p, hsa-miR-1238-3p, hsa-miR-124-3p, hsa-miR-1247-3p, hsa-miR-1252-3p, hsa-miR-1253, hsa-miR-125a-3p, hsa-miR-125a-5p, hsa-miR-125b-1-3p, hsa-miR-126-3p, hsa-miR-126-5p, hsa-miR-1262, hsa-miR-1264, hsa-miR-1271-3p, hsa-miR-1276, hsa-miR-1277-3p, hsa-miR-1277-5p, hsa-miR-128-3p,
hsa-miR-1281, hsa-miR-1287-5p, hsa-miR-129-5p, hsa-miR-1293, hsa-miR-1297, hsa-miR-1304-3p, hsa-miR-1307-3p, hsa-miR-130a-3p, hsa-miR-130b-3p, hsa-miR-130b-5p, hsa-miR-133a-3p, hsa-miR-134-5p, hsa-miR-1343-3p, hsa-miR-135a-5p, hsa-miR-135b-5p, hsa-miR-136-3p, hsa-miR-136-5p, hsa-miR-139-3p, hsa-miR-139-5p, hsa-miR-140-5p, hsa-miR-141-5p, hsa-miR-142-3p, hsa-miR-142-5p, hsa-miR-143-5p, hsa-miR-144-3p,
hsa-miR-145-5p, hsa-miR-146a-5p, hsa-miR-1470, hsa-miR-147a, hsa-miR-148b-3p, hsa-miR-150-5p, hsa-miR-151a-5p, hsa-miR-153-3p, hsa-miR-153-5p, hsa-miR-155-5p, hsa-miR-15a-5p, hsa-miR-15b-5p, hsa-miR-16-1-3p, hsa-miR-16-5p, hsa-miR-17-5p, hsa-miR-181a-5p, hsa-miR-181b-5p, hsa-miR-181c-5p, hsa-miR-181d-5p, hsa-miR-182-5p, hsa-miR-1827, hsa-miR-183-3p, hsa-miR-183-5p, hsa-miR-185-5p, hsa-miR-186-5p,
hsa-miR-18a-3p, hsa-miR-18a-5p, hsa-miR-1909-3p, hsa-miR-190a-3p, hsa-miR-1910-3p, hsa-miR-1915-3p, hsa-miR-192-5p, hsa-miR-193b-3p, hsa-miR-193b-5p, hsa-miR-195-5p, hsa-miR-196a-5p, hsa-miR-196b-5p, hsa-miR-197-3p, hsa-miR-1976, hsa-miR-199a-3p, hsa-miR-199a-5p, hsa-miR-199b-5p, hsa-miR-19a-3p, hsa-miR-19b-3p, hsa-miR-200a-5p, hsa-miR-200b-3p, hsa-miR-200b-5p, hsa-miR-200c-3p, hsa-miR-202-3p, hsa-miR-202-5p,
hsa-miR-203a-3p, hsa-miR-204-5p, hsa-miR-205-3p, hsa-miR-205-5p, hsa-miR-206, hsa-miR-208a-5p, hsa-miR-208b-5p, hsa-miR-20a-5p, hsa-miR-20b-5p, hsa-miR-21-3p, hsa-miR-21-5p, hsa-miR-210-3p, hsa-miR-211-5p, hsa-miR-2113, hsa-miR-2115-3p, hsa-miR-212-3p, hsa-miR-214-3p, hsa-miR-215-5p, hsa-miR-216a-3p, hsa-miR-216a-5p, hsa-miR-218-5p, hsa-miR-221-3p, hsa-miR-222-3p, hsa-miR-223-3p, hsa-miR-223-5p,
hsa-miR-2276-3p, hsa-miR-2276-5p, hsa-miR-23a-3p, hsa-miR-23a-5p, hsa-miR-23b-3p, hsa-miR-23b-5p, hsa-miR-24-3p, hsa-miR-2467-3p, hsa-miR-25-3p, hsa-miR-2681-5p, hsa-miR-2682-5p, hsa-miR-26a-5p, hsa-miR-26b-5p, hsa-miR-27a-3p, hsa-miR-27b-3p, hsa-miR-296-3p, hsa-miR-296-5p, hsa-miR-297, hsa-miR-299-3p, hsa-miR-29a-3p, hsa-miR-29a-5p, hsa-miR-29b-3p, hsa-miR-29c-3p, hsa-miR-301a-3p, hsa-miR-301b-3p,
hsa-miR-302b-3p, hsa-miR-302b-5p, hsa-miR-302c-3p, hsa-miR-302d-3p, hsa-miR-302d-5p, hsa-miR-302f, hsa-miR-3064-3p, hsa-miR-3065-5p, hsa-miR-30a-3p, hsa-miR-30a-5p, hsa-miR-30b-5p, hsa-miR-30c-5p, hsa-miR-30d-5p, hsa-miR-30e-5p, hsa-miR-3118, hsa-miR-3121-3p, hsa-miR-3121-5p, hsa-miR-3126-5p, hsa-miR-3130-5p, hsa-miR-3133, hsa-miR-3135b, hsa-miR-3140-3p, hsa-miR-3144-5p, hsa-miR-3148, hsa-miR-3151-5p,
hsa-miR-3153, hsa-miR-3163, hsa-miR-3164, hsa-miR-3183, hsa-miR-3191-3p, hsa-miR-3192-3p, hsa-miR-32-3p, hsa-miR-32-5p, hsa-miR-3200-5p, hsa-miR-320a-3p, hsa-miR-320b, hsa-miR-320c, hsa-miR-320d, hsa-miR-320e, hsa-miR-324-3p, hsa-miR-326, hsa-miR-329-3p, hsa-miR-330-3p, hsa-miR-331-3p, hsa-miR-335-3p, hsa-miR-335-5p, hsa-miR-339-3p, hsa-miR-339-5p, hsa-miR-33a-3p, hsa-miR-342-5p,
hsa-miR-34a-3p, hsa-miR-34a-5p, hsa-miR-34b-3p, hsa-miR-34b-5p, hsa-miR-34c-3p, hsa-miR-34c-5p, hsa-miR-3609, hsa-miR-361-5p, hsa-miR-3615, hsa-miR-3616-5p, hsa-miR-3619-5p, hsa-miR-362-3p, hsa-miR-3622a-3p, hsa-miR-3622b-3p, hsa-miR-363-3p, hsa-miR-363-5p, hsa-miR-3646, hsa-miR-3652, hsa-miR-3655, hsa-miR-3662, hsa-miR-3666, hsa-miR-367-3p, hsa-miR-3679-3p, hsa-miR-3680-3p, hsa-miR-3681-3p,
hsa-miR-3688-5p, hsa-miR-3689d, hsa-miR-369-3p, hsa-miR-369-5p, hsa-miR-3690, hsa-miR-3691-5p, hsa-miR-370-3p, hsa-miR-3714, hsa-miR-372-3p, hsa-miR-373-3p, hsa-miR-374a-5p, hsa-miR-374b-3p, hsa-miR-374b-5p, hsa-miR-375-3p, hsa-miR-376a-5p, hsa-miR-376b-5p, hsa-miR-376c-5p, hsa-miR-377-5p, hsa-miR-378a-3p, hsa-miR-381-5p, hsa-miR-382-3p, hsa-miR-383-5p, hsa-miR-3920, hsa-miR-3923, hsa-miR-3924,
hsa-miR-3929, hsa-miR-3936, hsa-miR-3941, hsa-miR-3978, hsa-miR-409-3p, hsa-miR-410-3p, hsa-miR-421, hsa-miR-423-3p, hsa-miR-424-5p, hsa-miR-4263, hsa-miR-4270, hsa-miR-4279, hsa-miR-4284, hsa-miR-429, hsa-miR-4291, hsa-miR-4292, hsa-miR-4295, hsa-miR-4302, hsa-miR-431-5p, hsa-miR-4310, hsa-miR-4316, hsa-miR-4318, hsa-miR-4324, hsa-miR-4326, hsa-miR-4429,
hsa-miR-4430, hsa-miR-4436b-5p, hsa-miR-4438, hsa-miR-4441, hsa-miR-4446-5p, hsa-miR-4447, hsa-miR-4452, hsa-miR-4458, hsa-miR-4465, hsa-miR-4468, hsa-miR-4469, hsa-miR-4470, hsa-miR-4472, hsa-miR-4474-3p, hsa-miR-4478, hsa-miR-4482-3p, hsa-miR-4482-5p, hsa-miR-4483, hsa-miR-4485-5p, hsa-miR-4497, hsa-miR-449a, hsa-miR-449b-5p, hsa-miR-449c-5p, hsa-miR-4500, hsa-miR-4505,
hsa-miR-450b-3p, hsa-miR-450b-5p, hsa-miR-451b, hsa-miR-452-5p, hsa-miR-4521, hsa-miR-4524a-5p, hsa-miR-4524b-5p, hsa-miR-4528, hsa-miR-454-3p, hsa-miR-455-3p, hsa-miR-455-5p, hsa-miR-4635, hsa-miR-4638-3p, hsa-miR-4638-5p, hsa-miR-4641, hsa-miR-4649-3p, hsa-miR-4651, hsa-miR-4652-5p, hsa-miR-4664-5p, hsa-miR-4666b, hsa-miR-4667-3p, hsa-miR-4667-5p, hsa-miR-4668-5p, hsa-miR-4676-3p, hsa-miR-4690-3p,
hsa-miR-4691-5p, hsa-miR-4693-5p, hsa-miR-4695-3p, hsa-miR-4698, hsa-miR-4699-3p, hsa-miR-4700-5p, hsa-miR-4701-3p, hsa-miR-4708-3p, hsa-miR-4713-3p, hsa-miR-4715-3p, hsa-miR-4716-5p, hsa-miR-4719, hsa-miR-4722-3p, hsa-miR-4722-5p, hsa-miR-4723-3p, hsa-miR-4726-3p, hsa-miR-4732-5p, hsa-miR-4733-5p, hsa-miR-4735-5p, hsa-miR-4738-5p, hsa-miR-4742-3p, hsa-miR-4742-5p, hsa-miR-4752, hsa-miR-4753-3p, hsa-miR-4755-5p,
hsa-miR-4760-3p, hsa-miR-4760-5p, hsa-miR-4762-3p, hsa-miR-4763-3p, hsa-miR-4764-3p, hsa-miR-4768-3p, hsa-miR-4772-3p, hsa-miR-4774-5p, hsa-miR-4789-5p, hsa-miR-4793-5p, hsa-miR-4796-3p, hsa-miR-4803, hsa-miR-484, hsa-miR-485-5p, hsa-miR-488-3p, hsa-miR-489-3p, hsa-miR-490-3p, hsa-miR-490-5p, hsa-miR-491-5p, hsa-miR-493-3p, hsa-miR-493-5p, hsa-miR-495-3p, hsa-miR-497-5p, hsa-miR-499a-3p, hsa-miR-499b-3p,
hsa-miR-5002-3p, hsa-miR-5006-3p, hsa-miR-500b-3p, hsa-miR-5010-3p, hsa-miR-5011-5p, hsa-miR-503-5p, hsa-miR-504-3p, hsa-miR-504-5p, hsa-miR-505-3p, hsa-miR-507, hsa-miR-5088-3p, hsa-miR-5092, hsa-miR-510-3p, hsa-miR-511-3p, hsa-miR-513a-5p, hsa-miR-515-5p, hsa-miR-5193, hsa-miR-5196-3p, hsa-miR-519a-3p, hsa-miR-519b-3p, hsa-miR-519c-3p, hsa-miR-519d-3p, hsa-miR-519d-5p, hsa-miR-519e-5p, hsa-miR-520a-3p,
hsa-miR-520g-3p, hsa-miR-520h, hsa-miR-524-5p, hsa-miR-526b-3p, hsa-miR-526b-5p, hsa-miR-532-5p, hsa-miR-539-5p, hsa-miR-541-5p, hsa-miR-544b, hsa-miR-545-3p, hsa-miR-548aa, hsa-miR-548ac, hsa-miR-548ae-3p, hsa-miR-548ah-3p, hsa-miR-548ah-5p, hsa-miR-548aj-3p, hsa-miR-548am-3p, hsa-miR-548ap-3p, hsa-miR-548aq-3p, hsa-miR-548as-3p, hsa-miR-548at-3p, hsa-miR-548ay-3p, hsa-miR-548az-5p, hsa-miR-548bb-3p, hsa-miR-548c-3p,
hsa-miR-548d-3p, hsa-miR-548h-3p, hsa-miR-548j-3p, hsa-miR-548l, hsa-miR-548n, hsa-miR-548t-3p, hsa-miR-548t-5p, hsa-miR-548u, hsa-miR-548x-3p, hsa-miR-548z, hsa-miR-550a-3-5p, hsa-miR-550a-5p, hsa-miR-550b-2-5p, hsa-miR-550b-3p, hsa-miR-551b-5p, hsa-miR-557, hsa-miR-5584-5p, hsa-miR-5585-3p, hsa-miR-5589-5p, hsa-miR-5590-3p, hsa-miR-561-3p, hsa-miR-567, hsa-miR-568, hsa-miR-5682, hsa-miR-5685,
hsa-miR-5688, hsa-miR-5692a, hsa-miR-5692b, hsa-miR-5692c, hsa-miR-5694, hsa-miR-5695, hsa-miR-5698, hsa-miR-570-3p, hsa-miR-5701, hsa-miR-573, hsa-miR-574-5p, hsa-miR-576-5p, hsa-miR-578, hsa-miR-5787, hsa-miR-580-3p, hsa-miR-582-5p, hsa-miR-585-5p, hsa-miR-590-3p, hsa-miR-590-5p, hsa-miR-595, hsa-miR-598-5p, hsa-miR-601, hsa-miR-603, hsa-miR-604, hsa-miR-606,
hsa-miR-6077, hsa-miR-6079, hsa-miR-608, hsa-miR-6081, hsa-miR-6086, hsa-miR-610, hsa-miR-6126, hsa-miR-6134, hsa-miR-6165, hsa-miR-619-3p, hsa-miR-619-5p, hsa-miR-623, hsa-miR-627-3p, hsa-miR-630, hsa-miR-638, hsa-miR-642a-5p, hsa-miR-646, hsa-miR-647, hsa-miR-6499-3p, hsa-miR-6506-5p, hsa-miR-6511a-5p, hsa-miR-6511b-5p, hsa-miR-6512-5p, hsa-miR-6513-3p, hsa-miR-655-3p,
hsa-miR-656-3p, hsa-miR-660-3p, hsa-miR-664a-3p, hsa-miR-665, hsa-miR-668-5p, hsa-miR-670-3p, hsa-miR-670-5p, hsa-miR-671-5p, hsa-miR-6715a-3p, hsa-miR-6716-5p, hsa-miR-6722-3p, hsa-miR-6727-3p, hsa-miR-6733-5p, hsa-miR-6736-3p, hsa-miR-6736-5p, hsa-miR-6737-5p, hsa-miR-6739-5p, hsa-miR-6741-3p, hsa-miR-6742-3p, hsa-miR-6742-5p, hsa-miR-6745, hsa-miR-6747-3p, hsa-miR-6747-5p, hsa-miR-6748-5p, hsa-miR-6750-5p,
hsa-miR-6754-5p, hsa-miR-6756-5p, hsa-miR-6758-3p, hsa-miR-6758-5p, hsa-miR-6759-5p, hsa-miR-6760-5p, hsa-miR-6761-3p, hsa-miR-6762-3p, hsa-miR-6764-5p, hsa-miR-6765-3p, hsa-miR-6766-5p, hsa-miR-6769a-5p, hsa-miR-6769b-3p, hsa-miR-6769b-5p, hsa-miR-6770-5p, hsa-miR-6776-5p, hsa-miR-6777-3p, hsa-miR-6780a-3p, hsa-miR-6783-3p, hsa-miR-6783-5p, hsa-miR-6787-3p, hsa-miR-6791-3p, hsa-miR-6791-5p, hsa-miR-6792-3p, hsa-miR-6793-3p,
hsa-miR-6793-5p, hsa-miR-6796-5p, hsa-miR-6800-3p, hsa-miR-6801-3p, hsa-miR-6802-3p, hsa-miR-6806-5p, hsa-miR-6808-3p, hsa-miR-6808-5p, hsa-miR-6809-5p, hsa-miR-6810-3p, hsa-miR-6810-5p, hsa-miR-6811-5p, hsa-miR-6812-5p, hsa-miR-6814-5p, hsa-miR-6815-3p, hsa-miR-6816-3p, hsa-miR-6817-3p, hsa-miR-6818-3p, hsa-miR-6818-5p, hsa-miR-6819-5p, hsa-miR-6820-3p, hsa-miR-6822-5p, hsa-miR-6826-3p, hsa-miR-6828-5p, hsa-miR-6829-3p,
hsa-miR-6832-3p, hsa-miR-6832-5p, hsa-miR-6833-5p, hsa-miR-6838-5p, hsa-miR-6840-3p, hsa-miR-6842-3p, hsa-miR-6851-5p, hsa-miR-6852-5p, hsa-miR-6856-5p, hsa-miR-6864-5p, hsa-miR-6867-5p, hsa-miR-6870-3p, hsa-miR-6871-3p, hsa-miR-6873-3p, hsa-miR-6873-5p, hsa-miR-6875-5p, hsa-miR-6880-3p, hsa-miR-6880-5p, hsa-miR-6881-3p, hsa-miR-6882-5p, hsa-miR-6884-5p, hsa-miR-6890-3p, hsa-miR-6892-3p, hsa-miR-6893-5p, hsa-miR-6894-5p,
hsa-miR-7-1-3p, hsa-miR-7-2-3p, hsa-miR-7-5p, hsa-miR-7110-3p, hsa-miR-7111-3p, hsa-miR-7113-3p, hsa-miR-7151-3p, hsa-miR-7154-3p, hsa-miR-7155-3p, hsa-miR-7157-5p, hsa-miR-7159-3p, hsa-miR-7159-5p, hsa-miR-7160-5p, hsa-miR-7161-5p, hsa-miR-7162-3p, hsa-miR-718, hsa-miR-744-5p, hsa-miR-758-3p, hsa-miR-761, hsa-miR-765, hsa-miR-766-5p, hsa-miR-769-3p, hsa-miR-7844-5p, hsa-miR-7847-3p, hsa-miR-7849-3p,
hsa-miR-7854-3p, hsa-miR-8055, hsa-miR-8056, hsa-miR-8061, hsa-miR-8062, hsa-miR-8080, hsa-miR-8089, hsa-miR-8485, hsa-miR-876-3p, hsa-miR-885-3p, hsa-miR-889-5p, hsa-miR-891a-3p, hsa-miR-892a, hsa-miR-892c-3p, hsa-miR-9-3p, hsa-miR-9-5p, hsa-miR-922, hsa-miR-92a-3p, hsa-miR-92b-3p, hsa-miR-93-3p, hsa-miR-93-5p, hsa-miR-935, hsa-miR-940, hsa-miR-942-3p, hsa-miR-95-5p,
hsa-miR-9500, hsa-miR-98-5p

microRNA set: outflow tract morphogenesis (GO:0003151)
